decreased circulating phenylalanine level
Mus musculus, Mouse Genome Informatics, Mammalian Phenotype annotations of single-gene genotypes

reduction in the amount per unit of blood of phenylalanine (2-amino-3-phenylpropanoic acid), an essential alpha-amino acid that is the precursor of tyrosine, the monoamine neurotransmitters dopamine, norepinephrine and epinephrine, and the skin pigment melanin

Identifier: MP:0030671
Synonyms: hypophenylalaninaemia; hypophenylalaninemia; reduced circulating phenylalanine level
Parent terms: is a decreased circulating amino acid level; is a abnormal circulating phenylalanine level; is a decreased phenylalanine level

Genes whose perturbation gives this phenotype (1):
- Oat (ornithine aminotransferase): Oat<tm1Dva>/Oat<tm1Dva> PMID:7550347
